Compounds and their targets, DGIdb
Organism: Homo sapiens
Each line gives the genes, then the name.

STAT3 (TTD) -> PMID26394986-Compound-11
STAT3 (TTD) -> PMID26394986-Compound-13
STAT3 (TTD) -> PMID26394986-Compound-51
STAT3 (TTD) -> Pyrazole derivative 65
STAT3 (TTD) -> Salicylic acid derivative 1
STAT3 (TTD) -> Salicylic acid derivative 4
STAT3 (TTD) -> Salicylic acid derivative 5
STAT3 (TTD) -> CURCUMIN/DOXORUBICIN-ENCAPSULATING NANOPARTICLE IMX-110
STAT3 (TTD) -> Curcumin analog 2
STAT3 (TTD) -> Flavonoid derivative 2
STAT3 (TTD) -> Flavonoid derivative 3
STAT3 (TTD) -> Gold-complexed thiosaccharide derivative 2
STAT3 (TTD) -> Gold-complexed thiosaccharide derivative 3
STAT3 (TTD) -> Peptidomimetic analog 4
STAT3 (TTD) -> PMID26394986-Compound-50
STAT3 (TTD) -> PMID26394986-Compound-54
STAT3 (TTD) -> Pyrazole derivative 63
STAT3 (TTD) -> Salicylic acid derivative 2
STAT3 (TTD) -> Salicylic acid derivative 3
STAT3 (TTD) -> Salicylic acid derivative 6
STAT3 (TTD) -> TAK-114
STAT3 (TTD) -> GOLOTIMOD
STAT3 (TTD) -> STAT3 INHIBITOR OPB-31121
STAT3 (TTD) -> Flavonoid derivative 1
STAT3 (TTD) -> Flavonoid derivative 5
STAT3 (TTD) -> Peptidomimetic analog 1
STAT3 (TTD) -> PMID26394986-Compound-12
STAT3 (TTD) -> PMID26394986-Compound-20
STAT3 (TTD) -> PMID26394986-Compound-22
STAT3 (TTD) -> PMID26394986-Compound-43
STAT3 (TTD) -> PMID26394986-Compound-53
STAT3 (TTD) -> PMID26394986-Compound-Figure16
STAT3 (TTD) -> Pyrazole derivative 64
STAT3 (TTD) -> Pyrazole derivative 66
STAT3 (TTD) -> Quinoline carboxamide derivative 1
STAT3 (TTD) -> Quinoline carboxamide derivative 3
STAT3 (TTD) -> Salicylic acid derivative 7
STAT3 (TTD) -> Tri-substituted purine derivative 1
STAT3 (TTD, TdgClinicalTrial) -> STAT3 INHIBITOR OPB-51602
STAT3 (inhibitor; GuideToPharmacology) -> SD-91
